Gene list: CAMK2A
Organism: Homo sapiens
Source: Harmonizome dataset PhosphoSitePlus Substrates of Kinases
Set type: kinase
Association: substrate-kinase associations from low-throughput or high-throughput phosphoproteomics data
Measurement: association by data aggregation
calcium/calmodulin-dependent protein kinase II alpha. The product of this gene belongs to the serine/threonine protein kinases family, and to the Ca(2+)/calmodulin-dependent protein kinases subfamily. Calcium signaling is crucial for several aspects of plasticity at glutamatergic synapses. This calcium calmodulin-dependent protein kinase is composed of four different chains: alpha, beta, gamma, and delta. The alpha chain encoded by this gene is required for hippocampal long-term potentiation (LTP) and spatial learning. In addition to its calcium-calmodulin (CaM)-dependent activity, this protein can undergo autophosphorylation, resulting in CaM-independent activity. Two transcript variants encoding distinct isoforms have been identified for this gene. [provided by RefSeq, Nov 2008] (NCBI Entrez Gene Database, 815)
Link: http://www.ncbi.nlm.nih.gov/gene/815

Genes (70):
- ABI1 (abl interactor 1)
- ADCY3 (adenylate cyclase 3)
- ALOX5 (arachidonate 5-lipoxygenase)
- CACNA1C (calcium voltage-gated channel subunit alpha1 C)
- CAMK2A (calcium/calmodulin dependent protein kinase II alpha)
- CARD11 (caspase recruitment domain family member 11)
- CD44 (CD44 molecule (IN blood group))
- CDKN1B (cyclin dependent kinase inhibitor 1B)
- CHAT (choline O-acetyltransferase)
- CLCN3 (Cl-/H+ antiporter 3)
- CREM (cAMP responsive element modulator)
- CTNNB1 (catenin beta 1)
- DLGAP1 (DLG associated protein 1)
- DPYSL2 (dihydropyrimidinase like 2)
- ESPL1 (extra spindle pole bodies like 1, separase)
- ETS1 (ETS proto-oncogene 1, transcription factor)
- ETS2 (ETS proto-oncogene 2, transcription factor)
- FBXO43 (F-box protein 43)
- FLNA (filamin A)
- FOSB (FosB proto-oncogene, AP-1 transcription factor subunit)
- GABBR1 (gamma-aminobutyric acid type B receptor subunit 1)
- GFPT1 (glutamine--fructose-6-phosphate transaminase 1)
- GJC1 (gap junction protein gamma 1)
- GLO1 (glyoxalase I)
- GRIA1 (glutamate ionotropic receptor AMPA type subunit 1)
- GRIN2B (glutamate ionotropic receptor NMDA type subunit 2B)
- HDAC5 (histone deacetylase 5)
- HRH1 (histamine receptor H1)
- HSF1 (heat shock transcription factor 1)
- IL6ST (interleukin 6 cytokine family signal transducer)
- ITGB1 (integrin subunit beta 1)
- ITGB1BP1 (integrin subunit beta 1 binding protein 1)
- ITPKA (inositol-trisphosphate 3-kinase A)
- KCNJ11 (potassium inwardly rectifying channel subfamily J member 11)
- KIF17 (kinesin family member 17)
- KIF3A (kinesin family member 3A)
- MAPT (microtubule associated protein tau)
- MCU (mitochondrial calcium uniporter)
- MYBPC3 (myosin binding protein C3)
- NCOR2 (nuclear receptor corepressor 2)
- NEFL (neurofilament light chain)
- NLGN1 (neuroligin 1)
- NOX5 (NADPH oxidase 5)
- NR1H2 (nuclear receptor subfamily 1 group H member 2)
- OPRM1 (opioid receptor mu 1)
- PDC (phosducin)
- PEA15 (proliferation and apoptosis adaptor protein 15)
- PLCB3 (phospholipase C beta 3)
- PLN (phospholamban)
- PPP1R14A (protein phosphatase 1 regulatory inhibitor subunit 14A)
- PTK2 (protein tyrosine kinase 2)
- PTPRA (protein tyrosine phosphatase receptor type A)
- RCHY1 (ring finger and CHY zinc finger domain containing 1)
- RRAD (RRAD, Ras related glycolysis inhibitor and calcium channel regulator)
- RYR2 (ryanodine receptor 2)
- SLC6A3 (solute carrier family 6 member 3)
- SLC6A4 (solute carrier family 6 member 4)
- SLN (sarcolipin)
- SMAD2 (SMAD family member 2)
- SNCA (synuclein alpha)
- SPR (sepiapterin reductase)
- SRF (serum response factor)
- STMN1 (stathmin 1)
- SYN1 (synapsin I)
- TCAP (titin-cap)
- TH (tyrosine hydroxylase)
- TPH2 (tryptophan hydroxylase 2)
- TRPC6 (transient receptor potential cation channel subfamily C member 6)
- VIM (vimentin)
- WEE2 (WEE2 oocyte meiosis inhibiting kinase)
